Gene list: ZNF784
Species: Homo sapiens
Database: Harmonizome dataset JASPAR Predicted Human Transcription Factor Targets 2025
Description: zinc finger protein 784.  (NCBI Entrez Gene Database, 147808)
Link: https://ncbi.nlm.nih.gov/gene/147808
Set type: transcription factor
Association: target gene-transcription factor associations predicted using known transcription factor binding site motifs
Measurement: association by computational motif search

Genes (705):
MC5R, H3C7, TSPY10, H2AC11, CXXC1, H4C15, WWP2, BCL11B, PNKD, MSH2, NLRC3, SDR42E1, NGEF, APOL2, TEX13D, HSPA12A, DLG1, CHST15, TWF2, TSTD1, FUBP1, GIPC2, PRAMEF26, WDR33, HRNR,
NANOS1, MSL2, HNRNPA1, CBX5, SEC61G, ABCB5, SMIM44, BOLA2B, SAMD10, SLC3A2, CCDC71, PTRH2, BMAL1, PPP3CA, PGLYRP2, ANAPC15, CIMAP2, MBD4, MLLT3, RAB2B, POC5, CA10, TSPY2, NDUFC2, NCK2,
DNAJC3, TRIM6-TRIM34, SMIM23, NCOA5, PNPLA5, PPP1R11, COPB2, RAG1, TRAF6, ARTN, SCML4, EIF1, ABCC5, PRRT1, TMEM9, PLAGL1, RPL39, OTOP1, CTSH, APOBEC2, ZNF367, USP5, ERLEC1, EIF2S3, ARHGAP31,
ECEL1, RIMS3, CFH, ADAP1, ARL17B, SLC38A12, NAT9, ADIPOR1, PHF19, PRH1, TAS2R14, NECTIN4, EIF2S2, GPBP1L1, OR2V2, ARC, TP53RK, MPZ, HS3ST3B1, UBXN7, ZNF746, TCERG1, SRBD1, CUEDC1, LRTM3,
UBP1, SETD4, TRIM60, MLDHR, KLLN, PCDHA4, LHX9, DNAAF10, USP25, DEFA1B, DEFA1, FGD3, C1D, HSPH1, ZNF718, ERG28, ZNHIT6, DRD1, PRAMEF20, USP2, APOBEC3D, ABO, CFAP44, SHROOM3, MYL6B,
NPPC, AIFM2, APOL4, ZAN, TNS1, APOBEC3G, SHISAL1, CCDC63, WNT5A, ZNF513, PUS3, DDX25, PI4KB, KLHL10, CECR2, FBXO5, HBE1, OR51B5, HBG2, AMTN, RPLP1, PLA2G2F, TMEM176A, CPNE1, CLDN14,
AKIP1, DENND2B, NBPF10, NBPF20, NBPF15, LMO1, LMNTD2, MRPL41, ARMC1, SHMT1, SIN3A, PLD2, PEX13, GSG1, MCEE, MPHOSPH10, NLRP2, ZNF23, UBTD2, DNASE1, IMMP1L, ELP4, SLC9A3, PGAP2, NUP98,
DOCK1, BRIX1, KIF22, SP8, NFU1, LRRC53, IRAK1, ACAP1, RPL8, EIF3G, TARP, ZFAND4, RNF170, NNAT, PMEPA1, ZBP1, ZNF75A, TIGD7, PTH2, GFY, SLC39A3, CRNKL1, TNRC18, GLI3, PRR33,
APOD, SIMC1, BRD1, PRR15, CADPS, GHRL, UCP1, CMBL, RPS29, TMEM79, SMG5, MEIKIN, ANAPC10, RBM33, TMPRSS3, ILF2, KRTAP11-1, FAM135B, ICMT, VMP1, KRT15, KIF13B, TSPY4, TSPY9, SPINK1,
CPA6, LUC7L, RXRG, DCAF8, SRPRB, GFRA3, HHLA1, TDRD15, CT45A8, BEX5, TMED6, STK33, BANF2, BPY2C, PRDX5, ANKRD40, DDX55, TMPRSS12, SERPING1, CCDC194, NXF1, USP18, CCDC59, METTL25, ATPAF1,
AMOTL2, KASH5, TRIM49C, TRIM49B, TSNAX-DT, PIP5K1C, LAMB1, ARHGAP39, TUFM, SH2B1, MLH3, ALG8, ZNF607, SCPPPQ1, DRD4, CPXM2, SLC7A14, SCFD2, CCDC14, HOXA4, RPL3, SEC31B, SAMD12, FIBCD1, PRR3,
STXBP2, AHSA1, VIPAS39, TRNP1, ROPN1L, TAAR2, CDC7, MRPS5, PCYT1A, TRAPPC13, SHLD3, WDR41, MKRN2OS, ALS2, SLITRK6, POLA2, SCAMP3, PLAAT2, ORAI3, CCRL2, LSM12, NMUR2, PPM1L, ZMYM5, SEC31A,
FILIP1L, DERL3, CLDN7, LIF, KEL, STIM1, NSUN5, FBXL15, PRSS51, HACL2, ERVMER34-1, ADAP2, EPHA4, CENPU, PRAMEF8, ANGEL2, RYR1, DLGAP5, NDC1, PFDN1, EFTUD2, CELA1, SPG21, ASB8, DNAJB4,
PAFAH1B3, GSTA5, ARL2, TMED1, PRRC2C, ACER1, PCDH20, TMEM230, SLC16A1, UGT3A2, XCL2, CAND2, POM121C, KRT71, PLEKHA6, ANKRD42, LTBP4, ACTR3C, FAM53C, PIGC, TNFRSF25, CCDC186, CREG1, RGS17, NDUFC1,
PTGR1, TMEM87A, MYPOP, AGL, OR8D4, AP4B1, PKIB, NCR3, GNPDA1, LRPAP1, NDUFA2, SLC24A4, RBMXL2, SOAT2, PODXL, AMDHD1, DNAJC21, LRG1, TRMU, PMEL, DNASE1L1, DTNB, TRA2B, HTRA2, PGM2L1,
ZNF613, MATCAP2, SMIM43, METTL5, DLGAP3, GOLGB1, HOOK3, DSC3, ZNF688, MED14, SOWAHA, RPL36, BEGAIN, UPK1B, REEP6, PCSK4, TIMM22, PEPD, RPS15A, ZSCAN30, SV2C, USP33, UBAP2, MCM9, GGTLC3,
FAM156A, CXADR, GOLGA8B, SERF2, ELL3, CX3CR1, KRTAP5-11, OST4, CRLF3, SLC39A12, MIF4GD, PAGE1, KIF1C-AS1, CARS1, RNF6, SKOR2, IL36A, SMAD2, MOCOS, BBS12, CCDC169-SOHLH2, ZNF485, METTL24, QRICH1, GPR35,
CHD4, ZFAND6, SLC17A5, PTGES3, PPIL6, NAGA, LRR1, RAB22A, PDCD6, ACSL6, SELENOF, HS2ST1, MEA1, IL26, GLRX, ZBTB7A, SPESP1-NOX5, RPS27, GM2A, INO80D, CDK5RAP1, ZGLP1, FRRS1, JPT1, TMEM52,
LIX1, TOP3A, PHGDH, C2CD4D, OR2F2, USP32, POLR1B, SSU72, ATP5PO, IGFBPL1, RPL22, MYH1, DRAP1, MPV17L, NEK10, WIPF1, GPR3, CLASP1, AMH, ABCG4, VMO1, GLYATL3, KLRK1, BGLAP, TBCB,
CT47C1, PDCD4, TMBIM4, TCF12, ZBTB22, TMT1B, EIF2A, ZNF37A, FARP1, ZFC3H1, KCNN4, ZNF416, TSPY8, PTPRCAP, KIF12, FAM32A, RNASE6, SPTLC2, CHORDC1, ARPP19, DNAAF8, ANKS3, BTBD10, PSMD11, DNAJC24,
DCDC1, PNO1, CDK5R2, FAM236C, LRRC34, LRRIQ4, HLA-DQB2, RANBP1, PPY, PRKD3, ARMCX6, AP1G1, TMEM69, ZNF646, NAT10, IFT57, LMBR1, SLC7A8, IRF3, TSKS, VSIR, ZNF438, REPS1, STAB2, ELAVL4,
DUS1L, SLC25A37, MTCL3, NUDT13, FGL2, KRT1, AMMECR1, GNG5B, USP4, ZFHX2, IFT20, TNFAIP1, PIP4K2A, ZBTB42, KCMF1, DONSON, H2BC17, GGCT, PTGER1, TSGA10IP, THADA, CAMK2A, H2AC19, LYPLA1, KCTD5,
NGDN, SEC61A1, MGLL, CCL24, FZR1, SGO1, UTP3, OPN1MW3, SPHK2, RPL18, TPBGL, PHTF2, KLHL30, PSKH1, GMPR2, NEDD8, NEDD8-MDP1, TTC9B, ADCY10, LMAN2L, OR8U1, SND1, SLC30A2, P4HTM, PLPP2,
RSRP1, TMEM50A, RMND1, DCPH1, TARS1, ALDH3B2, XRN1, TAC1, ANXA8L1, ADAMTS6, PTEN, FPGT-TNNI3K, MRLN, LRWD1, ALKBH4, DEFB123, VASN, ZMYM6, DCAF12L1, RPS6KB2, KRABD2, CR1, PLAAT3, FAM124B, PCNT,
JAK3, AUNIP, BICDL2, DCAF4L2, CDH9, WDR6, ZNF461, SGMS1, WDR45, IRF1, FAU, MRPL49, DSG1, ARL11, RALB, POC1B, POC1B-GALNT4, TMEM39A, OR2AE1, FOXB1, RPS6KB1, TUBD1, ZNF800, SLC23A3, PLCXD2,
CCDC144A, OTUD7A, SLC16A7, SDCBP, YARS2, DPEP3, GPN1, GANC, LAMB3, DDI2, RPS13, NR2C1, ZNF142, DVL3, STOM, RBP1, CPAMD8, DEFA3, NFATC4, NANOS3, CCM2, IZUMO4, MOB3A, CLDN5, DEFB116,
MS4A4A, OR52H1, PSG8, SLC25A16, FETUB, ERP29, DDB1, MDC1, LRP5, H2AP, TUBB, UFC1, GRTP1, SAXO1, RRAGA, TPO, DUSP11, TACR1, TNP1, TRMT1L, LUC7L3, LAS1L, KCNJ11, ZNF536, SMIM26,
TMEM276-ZFTRAF1, TRAF3IP3, TBL1XR1, PRR20E, GPX2, GALC, THNSL2, AMY1C, PI4K2A, TRIM43, LDLRAD3, SERINC5, GPAA1, SCARF1, CENPT, ECE1, MOGAT2, ANXA3, BBX, ZBTB48, CRK, PRDM2, GPR174, ZMYM1, ZC3H12A,
AEBP1, CDC50A, DYNLT2B, LCE1F, EXOC3
